Organism: Homo sapiens
Source: DSigDB
Evidence: approved drug, PubChem bioassay activity

Targets (18):
- YES1 (YES proto-oncogene 1, Src family tyrosine kinase): Potency 4.8732 uM
- FLT4 (fms related receptor tyrosine kinase 4)
- MAPK11 (mitogen-activated protein kinase 11)
- PDGFRA (platelet derived growth factor receptor alpha)
- KIT (KIT proto-oncogene, receptor tyrosine kinase)
- ABL1 (ABL proto-oncogene 1, non-receptor tyrosine kinase)
- DDR2 (discoidin domain receptor tyrosine kinase 2)
- RAF1 (Raf-1 proto-oncogene, serine/threonine kinase)
- FGFR1 (fibroblast growth factor receptor 1)
- RET (ret proto-oncogene)
- FRK (fyn related Src family tyrosine kinase)
- FGFR2 (fibroblast growth factor receptor 2)
- PDGFRB (platelet derived growth factor receptor beta)
- BRAF (B-Raf proto-oncogene, serine/threonine kinase)
- EPHX2 (epoxide hydrolase 2): IC50 0.0005 uM
- KDR (kinase insert domain receptor)
- TEK (TEK receptor tyrosine kinase)
- FLT1 (fms related receptor tyrosine kinase 1)

Compound: Regorafenib
